Organism: Candida tropicalis MYA-3404
Source: Gene Ontology annotations
Aspect: biological process
Evidence codes: IEA electronic annotation

Genes annotated directly (2):
- CTRG_00099 (CFEM domain-containing protein): acts upstream of or within, IEA
- RBT5 (Rbt5p): acts upstream of or within, IEA

GO term: endocytic hemoglobin import into cell
The directed movement of hemoglobin into a cell by receptor-mediated endocytosis.
Identifier: GO:0020028
Synonyms: haemoglobin uptake; hemoglobin uptake
Parent terms: is a receptor-mediated endocytosis; is a protein transport; is a protein localization to organelle; is a establishment of protein localization to organelle
